# Pyridoxal-5-phosphate biosynthesis

Organism: Rattus norvegicus
Source: PANTHER Pathway, Enrichment Map gene sets
Note: members projected from human orthologs

Genes (1):
Psat1

Identifier: P02759
